Disease: Muscle Cramp
Species: Homo sapiens
Database: DisGeNET, all sources
UMLS: C0026821
Class: Sign or Symptom

Score below 0.1, mostly text-mined (26):
- COL4A1 (collagen type IV alpha 1 chain)
- DMD (dystrophin)
- ALB (albumin)
- ATP2A1 (ATPase sarcoplasmic/endoplasmic reticulum Ca2+ transporting 1)
- BCHE (butyrylcholinesterase)
- SLC25A20 (solute carrier family 25 member 20)
- CAV3 (caveolin 3)
- CXCL2 (C-X-C motif chemokine ligand 2)
- HSPB1 (heat shock protein family B (small) member 1)
- STMN1 (stathmin 1)
- LHB (luteinizing hormone subunit beta)
- LMNA (lamin A/C)
- MPZ (myelin protein zero)
- MUC2 (mucin 2, oligomeric mucus/gel-forming)
- RYR1 (ryanodine receptor 1)
- CXCL5 (C-X-C motif chemokine ligand 5)
- SMN1 (survival of motor neuron 1, telomeric)
- SMN2 (survival of motor neuron 2, centromeric)
- SNRPN (small nuclear ribonucleoprotein polypeptide N)
- STIM1 (stromal interaction molecule 1)
- VHL (von Hippel-Lindau tumor suppressor)
- BEST1 (bestrophin 1)
- SNURF (SNRPN upstream open reading frame)
- SLCO1B1 (solute carrier organic anion transporter family member 1B1)
- ORAI1 (ORAI calcium release-activated calcium modulator 1)
- ANO5 (anoctamin 5)
